Organism: Homo sapiens
Source: miEAA, GO Annotations indirect mature

microRNAs (7):
- hsa-miR-19a-3p
- hsa-miR-92b-3p
- hsa-miR-32-5p
- hsa-miR-25-3p
- hsa-miR-96-5p
- hsa-miR-346
- hsa-miR-320a-3p

microRNA set: peptidyl-arginine N-methylation (GO:0035246)
